microRNA: mmu-miR-12196-3p
Species: Mus musculus
Database: DIANA-TarBase v9

Targets supported by HITS-CLIP (12):
Cpne3 H4c14 Igf2r Map3k12 Mideas Pik3ca Sdc1 Smc1a Snd1 Tmem245 Tnrc6a Usp14
